Organism: Homo sapiens
Source: Enrichr library PheWeb 2019
Set type: genes mapped to variants associated with a trait
Resource: http://pheweb.sph.umich.edu/

Genes (16):
ENSG00000258417, ERG, GYPC, HHLA1, MCPH1, MTBP, MTRNR2L11, MYO7A, NUDT7, OLIG1, OR52I1, PDHA2, PRKD1, S100A5, UBE2E1, UST

Gene set: Disease of tricuspid valve
